GO term: L-glutamate dehydrogenase (NAD+) activity
Species: Schizosaccharomyces pombe
Database: Gene Ontology annotations
Description: Catalysis of the reaction: L-glutamate + NAD+ + H2O = 2-oxoglutarate + NH4+ + NADH + H+.
Identifier: GO:0004352
Parent terms: is a L-glutamate dehydrogenase [NAD(P)+] activity
Aspect: molecular function
Evidence codes: IBA biological aspect of ancestor; IDA direct assay; IEA electronic annotation

Genes annotated directly (1):
- gdh2 (NAD-dependent glutamate dehydrogenase Gdh2): enables, IDA (part of L-glutamate catabolic process) PMID:28982178; IEA; IBA
